Organism: Mus musculus
Source: Enrichr library miRTarBase 2017
Set type: experimentally supported targets of a microRNA
Resource: http://mirtarbase.mbc.nctu.edu.tw/

Genes (81):
Mark2, Pbxip1, Polr2l, Abcd2, Zfyve27, Zfp689, Mrpl51, Pkd2, Cpne1, Loxl2, Gabpb1, Mpp7, Tprkb, Rhag, Hecw1, Gla, Nwd1, Foxr1, Cxcl11, Ercc4, Ubxn2a, C8ORF34, Dync2i2, Rhbdl2, C4ORF46,
Glrx2, Aida, Adarb1, Tmtc3, Bri3bp, Iho1, Moap1, Fbxl3, Mpv17, Tcaim, Rbm4, Cxcr2, Cpm, Mfsd2b, Rab11fip1, Magt1, B4galt6, Gnal, Prc1, Tet1, Ubxn8, Gga2, Samd8, Gemin8, Mef2c,
Pik3c2a, Tns4, Nek7, Ca5b, Acat1, Pdzd2, Scml4, Chek2, Rpl7l1, Syt11, F2r, Pbld1, Btc, Kif5b, Taf1a, Myo1e, Lsm11, Stxbp4, Haus2, Tmod1, Csf2rb, Stxbp2, Camk4, Pla2g2d, Hyal1,
Clmn, Tcea1, Dkc1, Hltf, Med16, Hpgds

Set: mmu-miR-1186b
